Organism: Homo sapiens
Source: Enrichr library PFOCR Pathways 2023
Set type: genes read from a pathway figure of a published paper
Resource: https://pfocr.wikipathways.org/

Genes (9):
CFD, KIT, LCK, LEP, PGF, REN, REN1, TEK, TTN

Set: PMC7286881 F10
Study: PMC7286881
